Organism: Sus scrofa
Source: Gene Ontology annotations
Aspect: cellular component
Evidence codes: IBA biological aspect of ancestor; IEA electronic annotation

Genes annotated directly (4):
- CIAO1 (cytosolic iron-sulfur assembly component 1): part of, IEA
- CIAO2B (cytosolic iron-sulfur assembly component 2B): part of, IEA
- MMS19 (MMS19 homolog, cytosolic iron-sulfur assembly component): part of, IBA; IEA
- SLC25A5 (solute carrier family 25 member 5): part of, IEA

GO term: MMXD complex
A protein complex that contains the proteins MMS19, MIP18 and XPD, localizes to mitotic spindle during mitosis, and is required for proper chromosome segregation.
Identifier: GO:0071817
Synonyms: MMS19-MIP18-XPD complex
Parent terms: is a protein-containing complex; part of spindle
